# PMC12592837-CNCR-131-e70166-s001.docx-2-PRDM1_PRDM1

Organism: Homo sapiens
Source: Harmonizome dataset Rummagene Transcription Factor Associations 2026
Set type: transcription factor
Association: gene-transcription factor associations from automated text-mining of biomedical literature
Measurement: association by text-mining

Genes (21):
PRF1 PTEN PTPN11 RAD21 RELN RHOA RUNX1 SBDS SETBP1 SETD2 SF3B1 SGK1 SH2B3 SMC1A SMC3 SOCS1 SRP72 SRSF2 STAG2 STAT3 STAT5B

Study: PMC12592837
